# spinocerebellar ataxia 26

Organism: Homo sapiens
Source: Rat Genome Database disease ontology annotations
Evidence codes: EXP inferred from experiment; IAGP association of genotype and phenotype

An autosomal dominant cerebellar ataxia that is characterized by slowly progressive ataxia and oculomotor abnormalities, has material basis in mutation in the EEF2 gene.

Genes annotated directly (1):
- EEF2 (eukaryotic translation elongation factor 2): EXP from CTD; IAGP from ClinVar; IAGP from OMIM; 1 more

Identifier: DOID:0050975
Synonyms: SCA26; spinocerebellar ataxia type 26
Parent terms: is a autosomal dominant cerebellar ataxia
